PRPP biosynthesis
Homo sapiens, HumanCyc, ConsensusPathDB

Genes (3):
PRPS1L1, PRPS1, PRPS2
